ZNF71 (zinc finger protein 71)
Homo sapiens, ChEA3 tissue library, liver

Content: genes co-expressed with the factor in samples of this tissue

Co-expressed genes (300):
ZNF286A, FBXW8, PRDM4, FAM53C, KLHL18, DRAM1, BICD1, RNF216, ZNF74, ZNF629, BBS12, MEAK7, STX6, GYG1, KCTD10, CTD-2331H12.8, FBXL19, SEPTIN2, STAM, DCTN5, LZTS2, PRICKLE1, MTHFD1L, BCR, SALL2,
TRIOBP, DBN1, LARP6, BRD3OS, SELENON, SMARCAL1, CSNK2A1, TIAM2, MED27, KIF3C, IP6K1, DHX57, LUZP1, SERPINH1, POLR3D, GLG1, EXOC6B, UNC45A, GOLGA2P10, USP22, ZSCAN25, TRIM17, YEATS2, MAP4K5, ELMO2,
PCDHGA1, ZKSCAN2, KTI12, ZNF845, CHST10, ZNF607, ZBED4, BDNF, BICD2, CMTM3, CSNK1G1, ZNF549, ZNF229, DYRK2, CNN2, CSNK1A1, BEND3, ZNF526, RHOBTB2, CTTNBP2NL, ZFAT, SRGAP2, MAP1B, PRRT3, LAMC1,
TRPV2, MLLT11, CNIH3, CHFR, ZFP90, BNC2, LLGL1, EDRF1, LRRC41, CTC-281F24.5, LRRC37A17P, ZNF813, WDR1, EIF4ENIF1, TLN1, DLG5, CEP170, RAB11FIP5, TCTN2, OBI1, ARMC9, TECPR2, UNC119B, SLC25A51, ZNF28,
FLII, NIN, CDK2AP1, GALNT7, RNF2, TP53BP1, CSPG4P10, CCDC136, MYO5A, PRMT2, MAP9, ZBTB45, DCTN1, TMEM184B, PNMA1, ZCCHC18, RAB40A, SMARCA4, SLX4, KCNG1, DISC1, HOXA1, TET1, STXBP5, RP11-382A20.3,
TMEM231, PTPN14, NT5DC2, LRRC37A15P, ZNF827, KIAA1614, MYADML2, GNA12, CDC42EP3, DYNC1H1, ZNF286B, CEP250, KLC2, ZMIZ1, ESYT1, ZNF322, LIMK1, HOXB2, ATP10D, AP3B1, TTLL1, GPSM1, SCRN1, P3H3, BDKRB1,
SPTLC1, CKAP4, NCK2, CREB1, MAP4, CSPG4P11, CROCCP3, HOXA3, PSPC1, NANOS1, ST3GAL2, CEP89, ZNF583, SLC25A1P5, GTF3C1, RAI1, NACAD, MEIS3P1, KDM5B, TMEM237, ZNF468, NXPE3, NF2, HACD1, PARG,
FAM171A2, TUBA1A, HIF1AN, MAZ, OGFRL1, RP11-848P1.9, FAM220A, MICAL2, SPNS1, GPR63, KIF9, PRMT2IP, DNAJC18, SSPN, LRRC49, PIP5K1C, RCAN3, RBM15B, ZKSCAN7, SYT16, ADO, BCAT1, HDLBP, BMS1, ZNF765,
NSMAF, HSPA12A, MMP24, FGD1, XXYLT1, FAM168B, GPN1, RIMBP3, DYNC1I2, RASGRF2, MAPRE1, ZNF550, AFAP1, CASTOR2, PTPN1, ADD1, GTF3C2, ZNF625, FOXK2, ARHGEF2, GPR176, POLR2B, ZBED5, ARIH2, HOXA7,
SMARCA5, KDM1A, NOMO1, ZNF792, ADSL, MTMR2, ARMH4, STK4, CRISPLD1, DTD1, BEND6, ZSCAN32, BEND3P3, SNTB2, MBLAC1, TMSB15B, DZIP1, RAET1G, GLS, FBXL13, SMURF2, GOLGA3, DNM1P51, TMF1, ARHGEF10,
SH3BP1, EXOC7, FIGNL2, ATXN7L3B, RNF4, SLC39A10, LSM11, ACTR8, APBB1, GAPDHS, PTPRQ, IFT52, RP11-89K11.1, KPNA6, PHC1P1, DMWD, MINDY2, TULP4, EPHA4, SLC71A2, ZNF174, ZNF555, MMS19, AP2M1, ZSCAN20,
ZNF611, RPS10, CENPBD2P, METTL6, EMC1, MIER2, ZMYM4, ZFP69B, UBE2I, MEX3C, ROCK1, SGTB, PNMA8A, MATN1, LRRC37B, ZNF543, ZIK1, ARMCX2, LINC03124, CCDC102A, KCTD11, TPD52L2, ZNF93, CDC14A, AC093724.2
